# tRNA wobble adenosine to inosine editing

Organism: Pseudomonas aeruginosa PAO1
Source: Gene Ontology annotations
Aspect: biological process
Evidence codes: IBA biological aspect of ancestor; IEA electronic annotation

The process in which an adenosine at position 34 of a tRNA is post-transcriptionally converted to inosine. The wobble nucleoside of the tRNA sequence  (position 34) corresponds to the first position of the anticodon.

Genes annotated directly (1):
- PA3767 (hypothetical protein): involved in, IEA; IBA

Identifier: GO:0002100
Parent terms: is a tRNA wobble base modification; is a adenosine to inosine editing
